microRNA set: PSMA4
Species: Homo sapiens
Database: miEAA, NPInter mature

microRNAs (38):
hsa-miR-4676-3p, hsa-miR-214-5p, hsa-miR-29a-5p, hsa-miR-129-5p, hsa-miR-340-5p, hsa-miR-520f-3p, hsa-miR-488-3p, hsa-miR-199a-5p, hsa-miR-532-3p, hsa-miR-384, hsa-miR-217-5p, hsa-miR-1224-3p, hsa-miR-218-1-3p, hsa-miR-129-2-3p, hsa-miR-125b-5p, hsa-miR-29b-2-5p, hsa-miR-7-2-3p, hsa-miR-543, hsa-miR-21-3p, hsa-miR-216a-3p, hsa-miR-143-3p, hsa-miR-367-3p, hsa-miR-500b-5p, hsa-miR-3681-3p, hsa-miR-6884-5p,
hsa-miR-362-5p, hsa-miR-154-3p, hsa-miR-140-3p, hsa-miR-377-3p, hsa-miR-493-5p, hsa-miR-668-3p, hsa-miR-346, hsa-miR-324-3p, hsa-miR-323a-3p, hsa-miR-199b-5p, hsa-miR-4770, hsa-miR-382-5p, hsa-miR-6088
